Lethality During Fetal Growth Through Weaning, Complete Penetrance MP:0011111
Mus musculus, Enrichr library MGI Mammalian Phenotype Level 4 2024

Set type: genes associated with a phenotype
Resource: http://www.informatics.jax.org/

Genes (17):
- Egln1 (egl-9 family hypoxia-inducible factor 1)
- Il6st (interleukin 6 signal transducer)
- Ybx1 (Y box protein 1)
- Grhl3 (grainyhead like transcription factor 3)
- Dhfr (dihydrofolate reductase)
- Ranbp1 (RAN binding protein 1)
- Elp2 (elongator acetyltransferase complex subunit 2)
- Gnai2 (G protein subunit alpha i2)
- Prkci (protein kinase C, iota)
- Dnase2a (deoxyribonuclease II alpha)
- Cdk5rap3 (CDK5 regulatory subunit associated protein 3)
- Elmo2 (engulfment and cell motility 2)
- Carnmt1 (carnosine N-methyltransferase 1)
- Samd1 (sterile alpha motif domain containing 1)
- Gins3 (GINS complex subunit 3)
- Kdm1a (lysine (K)-specific demethylase 1A)
- Rdh10 (retinol dehydrogenase 10 (all-trans))
